Organism: Candida tropicalis MYA-3404
Source: Gene Ontology annotations
Aspect: molecular function
Evidence codes: IEA electronic annotation

Genes annotated directly (2):
- CTRG_03776 (uncharacterized protein): enables, IEA
- CTRG_03777 (uncharacterized protein): enables, IEA

GO term: glycerol-3-phosphate dehydrogenase (quinone) activity
Catalysis of the reaction: sn-glycerol 3-phosphate + a quinone = glycerone phosphate + a quinol.
Identifier: GO:0004368
Parent terms: is a oxidoreductase activity, acting on the CH-OH group of donors, quinone or similar compound as acceptor
